Cell type: T cell, Blood, Acute Myeloid Leukemia
Species: Homo sapiens
Database: CellMarker 2.0
Cell Ontology: CL:0000084
Papers: Single cell analysis of clonal architecture in acute myeloid leukaemia. Leukemia 2019 (PMID 30568172) | Identification of leukemic and pre-leukemic stem cells by clonal tracking from single-cell transcriptomics. Nature communications 2021 (PMID 33649320)
Tissue: Blood
Condition: Acute Myeloid Leukemia

Marker genes (1):
- CD3: experiment (PMID 30568172, 33649320)
